# phospholipid transport (GO:0015914)

Organism: Danio rerio
Source: FishEnrichr library GO Biological Process GeneRIF Predicted zscore
Set type: genes predicted for the term from their co-expression with genes already linked to it

Genes (78):
- rab11a (RAB11a, member RAS oncogene family)
- krt8 (keratin 8)
- cemip2 (cell migration inducing hyaluronidase 2)
- dusp6 (dual specificity phosphatase 6)
- cd2ap (CD2 associated protein)
- tsc2 (TSC complex subunit 2)
- plxnb2a.1 (plexin b2a, tandem duplicate 1)
- vclb (vinculin b)
- jupa (junction plakoglobin a)
- rasgef1ba (RasGEF domain family, member 1Ba)
- osr1 (odd-skipped related transcription factor 1)
- tpcn2 (two pore segment channel 2)
- ifi30a (IFI30 lysosomal thiol reductase a)
- trpv1 (transient receptor potential cation channel, subfamily V, member 1)
- col1a1b (collagen, type I, alpha 1b)
- rock2a (rho-associated, coiled-coil containing protein kinase 2a)
- slc26a2 (solute carrier family 26 member 2)
- svep1 (sushi, von Willebrand factor type A, EGF and pentraxin domain containing 1)
- mmp2 (matrix metallopeptidase 2)
- ctsba (cathepsin Ba)
- irf10 (interferon regulatory factor 10)
- tpm3 (tropomyosin 3)
- lyn (LYN proto-oncogene, Src family tyrosine kinase)
- aqp3a (aquaporin 3a)
- ptpn6 (protein tyrosine phosphatase non-receptor type 6)
- tmprss4a (transmembrane serine protease 4a)
- ccdc80 (coiled-coil domain containing 80)
- tnfrsf1a (tumor necrosis factor receptor superfamily, member 1a)
- igf2b (insulin like growth factor 2b)
- arf1 (ARF GTPase 1)
- grhl3 (grainyhead like transcription factor 3)
- tp53bp2a (tumor protein p53 binding protein, 2a)
- slc7a7 (solute carrier family 7 member 7)
- net1 (neuroepithelial cell transforming 1)
- ippk (inositol-pentakisphosphate 2-kinase)
- ybx1 (Y box binding protein 1)
- mafba (MAF bZIP transcription factor Ba)
- grhl1 (grainyhead like transcription factor 1)
- ar (androgen receptor)
- ltbp3 (latent transforming growth factor beta binding protein 3)
- tp63 (tumor protein p63)
- mmp14a (matrix metallopeptidase 14a (membrane-inserted))
- col12a1b (collagen, type XII, alpha 1b)
- dpt (dermatopontin)
- prex1 (phosphatidylinositol-3,4,5-trisphosphate-dependent Rac exchange factor 1)
- lum (lumican)
- mmp14b (matrix metallopeptidase 14b (membrane-inserted))
- lrrk2 (leucine-rich repeat kinase 2)
- myh9a (myosin, heavy chain 9a, non-muscle)
- pard6gb (par-6 family cell polarity regulator gamma b)
- ctsk (cathepsin K)
- yap1 (Yes1 associated transcriptional regulator)
- acvrl1 (activin A receptor like type 1)
- csnk1da (casein kinase 1, delta a)
- prkar1aa (protein kinase, cAMP-dependent, regulatory, type I, alpha (tissue specific extinguisher 1) a)
- ahr2 (aryl hydrocarbon receptor 2)
- cfl1l (cofilin 1 (non-muscle), like)
- foxq1b (forkhead box Q1b)
- ptges (prostaglandin E synthase)
- creb3l2 (cAMP responsive element binding protein 3 like 2)
- f10 (coagulation factor X)
- ptgdsb.1 (prostaglandin D2 synthase b, tandem duplicate 1)
- mdka (midkine a)
- id3 (inhibitor of DNA binding 3)
- cav1 (caveolin 1)
- akt2 (AKT serine/threonine kinase 2)
- flna (filamin A, alpha (actin binding protein 280))
- fn1b (fibronectin 1b)
- ptbp1a (polypyrimidine tract binding protein 1a)
- foxc1b (forkhead box C1b)
- foxq1a (forkhead box Q1a)
- fn1a (fibronectin 1a)
- col12a1a (collagen, type XII, alpha 1a)
- myo1cb (myosin Ic, paralog b)
- gfi1ab (growth factor independent 1A transcription repressor b)
- dlx3b (distal-less homeobox 3b)
- il6st (interleukin 6 cytokine family signal transduce)
- pak2a (p21 protein (Cdc42/Rac)-activated kinase 2a)
